Organism: Homo sapiens
Source: GenCC gene-disease validity submissions

Genes (2):
- RECQL4 (RecQ like helicase 4): limited (autosomal recessive, PanelApp Australia) PMID:35025765
- RECQL (RecQ like helicase): limited (autosomal recessive, Labcorp Genetics (formerly Invitae)) PMID:35025765; moderate (autosomal recessive, PanelApp Australia) PMID:35025765

Disease: RECON progeroid syndrome
Identifier: MONDO:0957266
